Relations of Homo sapiens SLC6A14 in curated interaction databases, through Pathway Commons

SLC6A14 interacts with BTN2A1 (HPRD) [PMID 16189514]; CALCOCO2 (HPRD) [PMID 16189514]; CCDC85B (HPRD) [PMID 16189514]; CEP70 (HPRD) [PMID 16189514]; KRT15 (HPRD) [PMID 16189514]; NECAB2 (HPRD) [PMID 16189514]; PSME3 (HPRD) [PMID 16189514]; TRAF2 (HPRD) [PMID 16189514]; USHBP1 (HPRD) [PMID 16189514].